Relations of Homo sapiens COL9A1 in curated interaction databases, through Pathway Commons

COL9A1 interacts with CFTR (IntAct) [PMID 35156780]; COL2A1 (IntAct/BioGRID) [PMID 11724554, 26186194, 28514442, 33961781]; COL4A2 (BioGRID) [PMID 26186194]; COL6A1 (IntAct/BioGRID) [PMID 26186194, 28514442, 33961781]; COL6A2 (IntAct/BioGRID) [PMID 26186194, 28514442]; COMP (HPRD) [PMID 15047691]; CRYAA (IntAct) [PMID 32814053]; CTPS2 (BioGRID) [PMID 26186194]; FN1 (BioGRID) [PMID 21768108]; GIPC1 (IntAct) [PMID 32814053]; KLK6 (IntAct) [PMID 32814053]; MAG (BioGRID/HPRD) [PMID 2446864]; MATN1 (IntAct) [PMID 20729554]; PPP1R12C (IntAct/BioGRID) [PMID 26186194, 28514442, 33961781]; VHL (IntAct/BioGRID) [PMID 26186194, 28514442, 33961781].
COL9A1 is in a complex with COL9A2 (IntAct) [PMID 1916105, 14681455, 17876790]; COL9A3 (IntAct) [PMID 1916105, 14681455, 17876790].